Acroosteolysis Dominant Type
Homo sapiens, Rat Genome Database disease ontology annotations

Identifier: DOID:9000812
Parent terms: is a Acro-Osteolysis
Evidence codes: IAGP association of genotype and phenotype

Genes annotated directly (1):
- NOTCH2 (notch receptor 2): IAGP from ClinVar PMID:21378985; IAGP from ClinVar PMID:22209762; IAGP from ClinVar PMID:25741868; 1 more
